# nucleotidyltransferase activity (GO:0016779)

Organism: Caenorhabditis elegans
Source: WormEnrichr library GO Molecular Function AutoRIF Predicted zscore
Set type: genes predicted for the term from their co-expression with genes already linked to it

Genes (200):
ani-1, apc-1, apc-17, apr-1, athp-1, athp-2, attf-3, B0511.12, bltp-2, brf-1, C27D9.1, C32D5.10, C50B6.3, C50E3.5, C50F2.2, cbd-1, cdk-2, cdt-2, ced-3, citk-2, clk-2, cpb-3, cpg-1, crml-1, cyk-4,
D1044.6, deps-1, dgk-4, dna-2, dock-11, dog-1, duo-1, duo-3, ect-2, egg-6, emb-5, ergo-1, F13B12.6, F19B10.5, F23D12.2, F26G1.1, F31F6.1, F31F6.2, F31F6.3, F33E11.3, F41H10.3, F45F2.10, F46B6.5, F55A12.5, F56C9.10,
gei-6, gex-3, gla-3, gld-3, gld-4, glp-1, gls-1, gon-14, gon-4, gsox-1, H04D03.2, hcp-1, him-1, him-17, hira-1, hpo-40, hrde-1, hrpu-1, hsr-9, icp-1, ifet-1, inpp-4B, ints-2, isw-1, K05C4.4,
K09E3.7, K11H3.4, K12D12.5, kin-4, klp-19, lat-1, let-711, lex-1, lin-36, lotr-1, M106.2, maco-1, mask-1, mat-1, mcm-2, meg-2, mel-28, memi-1, mes-1, mes-4, met-2, mex-1, mex-5, mip-2, mre-11,
mrp-4, msh-6, mut-7, nefr-1, nemp-1, nfi-1, nmy-2, nos-1, nos-3, npp-10, npp-14, npp-21, npp-3, npp-6, npp-7, npp-8, npp-9, ntl-2.2, orc-1, par-3, par-4, pgap-1, picc-1, pig-1, plk-1,
pold-1, pole-1, ppm-1.D, pqn-20, pqn-59, puf-11, puf-5, puf-8, pup-2, R10E4.11, R119.1, rbm-26, rcor-1, rga-3, rict-1, rmh-1, rod-1, rrf-3, rsa-2, rtel-1, sas-1, scc-1, scc-3, sel-5, sep-1,
sftb-1, sin-3, smc-3, smc-4, smc-6, smgl-2, snpc-4, spr-5, sqv-5, srgp-1, sumv-1, sup-17, sur-2, T07C4.3, T11G6.5, T19B4.5, taf-6.2, tbcd-1, tbck-1, tim-1, tlk-1, top-2, trcs-2, ubr-5, ulp-2,
unc-40, unc-71, usp-48, W04A8.6, wago-1, wdr-5.3, wee-1.3, wnk-1, wrn-1, xnd-1, xpo-1, Y119C1A.1, Y41D4B.4, Y48G1C.8, Y53F4B.9, Y56A3A.16, Y57A10A.31, Y65A5A.2, Y77E11A.7, ythc-2, zif-1, ZK809.5, ztf-20, zyg-12, zyg-9
